negative regulation of guanylate cyclase activity
Mus musculus, Gene Ontology annotations

Any process that stops, prevents, or reduces the frequency, rate or extent of guanylate cyclase activity.

Identifier: GO:0031283
Synonyms: down regulation of guanylate cyclase activity; down-regulation of guanylate cyclase activity; downregulation of guanylate cyclase activity
Parent terms: is a negative regulation of catalytic activity; is a negative regulation of purine nucleotide biosynthetic process
Aspect: biological process
Evidence codes: IMP mutant phenotype; ISO sequence orthology

Genes annotated directly (2):
- Hpca (hippocalcin): involved in, ISO
- Rd3 (retinal degeneration 3): involved in, IMP PMID:27471269; ISO
